Proteasome alpha subunits (PSM20SA)
Drosophila melanogaster, FlyBase gene groups

Identifier: FBgg0001455
Parent terms: subgroup of Proteasome core subunits (PSM20S); subgroup of Threonine-type non-peptidase homologs (T-NPH)

Members (12):
- Prosalpha1 (Proteasome alpha1 subunit)
- Prosalpha1R (Proteasome alpha1 subunit-related)
- Prosalpha2 (Proteasome alpha2 subunit)
- Prosalpha3 (Proteasome alpha3 subunit)
- Prosalpha3T (Proteasome alpha3 subunit, Testis-specific)
- Prosalpha4 (Proteasome alpha4 subunit)
- Prosalpha4T1 (Proteasome alpha4 subunit, Testis-specific 1)
- Prosalpha4T2 (Proteasome alpha4 subunit, Testis-specific 2)
- Prosalpha5 (Proteasome alpha5 subunit)
- Prosalpha6 (Proteasome alpha6 subunit)
- Prosalpha6T (Proteasome alpha6 subunit, Testis-specific)
- Prosalpha7 (Proteasome alpha7 subunit)
